Organism: Homo sapiens
Source: Rat Genome Database disease ontology annotations
Evidence codes: IAGP association of genotype and phenotype

Genes annotated directly (1):
- NAGA (alpha-N-acetylgalactosaminidase): IAGP from ClinVar; IAGP from ClinVar PMID:11251574; IAGP from ClinVar PMID:25741868; 1 more

Disease: Schindler disease
A lysosomal storage disease that has material basis in homozygous or compound heterozygous mutation in the NAGA gene on chromosome 22q13.2.
Identifier: DOID:0112317
Synonyms: Alpha-N-Acetylgalactosaminidase Deficiency; Alpha-Naga Deficiency; Lysosomal Alpha-N-Acetylgalactosaminidase Deficiency; Naga Deficiency
Parent terms: is a autosomal recessive disease; is a lysosomal storage disease
Child terms with annotated genes: Schindler disease type 1 (1); Kanzaki disease (1); Schindler disease type 3 (1)
